Organism: Drosophila melanogaster
Source: Gene Ontology annotations
Aspect: molecular function
Evidence codes: IBA biological aspect of ancestor; IDA direct assay; NAS non-traceable author statement

Genes annotated directly (4):
- Mi-2 (Mi-2): enables, IDA PMID:12006495; IDA PMID:16223721
- brm (brahma): enables, IBA
- Etl1 (Etl1): enables, IBA
- Iswi (Imitation SWI): enables, IDA PMID:9230310; IDA PMID:9252192; IBA

Complexes and other annotated entities (1):
- NuRF nucleosome remodelling factor: enables, NAS PMID:16821138

GO term: nucleosome array spacer activity
A histone octamer slider activity that spaces nucleosomes along chromosomal DNA. This activity is involved in assembling chromatin in uniform nucleosome arrays to regulate transcription by RNA polymerases I, II, and III, as well as DNA replication, recombination and repair.
Identifier: GO:0140750
Synonyms: nucleosome array spacing activity
Parent terms: is a histone octamer slider activity
